CD164L2 (Homo sapiens): relations recorded in curated interaction databases

CD164L2 interacts with ARL5B (IntAct/BioGRID) [PMID 26186194, 28514442]; CIT (BioGRID) [PMID 31586073]; DRAM1 (IntAct/BioGRID) [PMID 32296183]; EMC7 (BioGRID) [PMID 26186194]; LETMD1 (IntAct/BioGRID) [PMID 26186194, 28514442, 33961781]; PLLP (IntAct/BioGRID) [PMID 32296183]; RRAGB (IntAct/BioGRID) [PMID 26186194, 28514442]; SLC19A1 (IntAct/BioGRID) [PMID 26186194, 28514442, 33961781]; USP30 (IntAct/BioGRID) [PMID 28514442].